# negative regulation of fibroblast migration (GO:0010764)

Organism: Homo sapiens
Source: miEAA, GO Annotations indirect mature

microRNAs (195):
hsa-miR-583 hsa-miR-3934-5p hsa-miR-186-5p hsa-miR-624-3p hsa-miR-6810-5p hsa-miR-361-5p hsa-miR-497-5p hsa-miR-224-5p hsa-miR-195-5p hsa-miR-1206 hsa-miR-3153 hsa-miR-3913-5p hsa-miR-25-3p hsa-miR-495-3p hsa-miR-155-5p hsa-miR-3935 hsa-miR-519a-3p hsa-miR-205-3p hsa-miR-627-3p hsa-miR-548c-3p hsa-miR-6504-3p hsa-miR-302c-3p hsa-miR-570-3p hsa-miR-576-5p hsa-miR-3150a-3p
hsa-miR-3175 hsa-miR-6739-5p hsa-miR-887-5p hsa-miR-652-3p hsa-miR-7109-3p hsa-miR-4310 hsa-miR-203a-3p hsa-miR-425-3p hsa-miR-4524b-5p hsa-miR-196a-3p hsa-miR-450a-1-3p hsa-miR-19a-3p hsa-miR-5693 hsa-miR-1207-5p hsa-miR-6853-3p hsa-miR-1468-3p hsa-miR-374c-5p hsa-miR-5587-5p hsa-miR-4789-3p hsa-miR-1178-5p hsa-miR-376b-3p hsa-miR-3129-5p hsa-miR-503-5p hsa-miR-98-5p hsa-miR-300
hsa-miR-30c-5p hsa-miR-450a-2-3p hsa-miR-574-3p hsa-miR-6513-3p hsa-miR-3622b-5p hsa-miR-545-3p hsa-miR-152-3p hsa-miR-4670-3p hsa-miR-506-5p hsa-miR-2278 hsa-miR-107 hsa-miR-7150 hsa-miR-483-3p hsa-miR-122-5p hsa-miR-199a-3p hsa-miR-1976 hsa-miR-181c-3p hsa-miR-3148 hsa-miR-6857-5p hsa-miR-101-5p hsa-miR-7157-5p hsa-miR-376a-3p hsa-miR-6513-5p hsa-miR-451b hsa-miR-7-2-3p
hsa-miR-92b-3p hsa-miR-15b-5p hsa-miR-152-5p hsa-miR-194-3p hsa-miR-646 hsa-miR-520d-3p hsa-miR-4291 hsa-miR-5003-3p hsa-miR-5692c hsa-miR-199b-3p hsa-miR-320a-3p hsa-miR-365a-3p hsa-miR-101-3p hsa-miR-19b-3p hsa-miR-140-5p hsa-miR-586 hsa-miR-194-5p hsa-miR-520f-3p hsa-miR-520e-3p hsa-miR-526b-5p hsa-miR-3529-3p hsa-miR-374a-5p hsa-miR-4260 hsa-miR-542-3p hsa-miR-6074
hsa-miR-215-5p hsa-miR-4276 hsa-miR-519b-3p hsa-miR-32-5p hsa-miR-3122 hsa-miR-144-3p hsa-miR-5700 hsa-miR-759 hsa-miR-369-3p hsa-miR-6763-5p hsa-miR-6838-5p hsa-miR-520a-3p hsa-miR-424-5p hsa-miR-142-3p hsa-miR-936 hsa-miR-520c-3p hsa-miR-4736 hsa-miR-650 hsa-miR-3691-3p hsa-miR-363-3p hsa-miR-6124 hsa-miR-577 hsa-miR-136-5p hsa-miR-655-3p hsa-miR-5688
hsa-miR-4524a-5p hsa-miR-939-5p hsa-miR-302b-3p hsa-miR-6831-5p hsa-miR-367-3p hsa-miR-2115-3p hsa-miR-302e hsa-miR-183-3p hsa-miR-373-3p hsa-miR-365b-3p hsa-miR-1284 hsa-miR-381-3p hsa-miR-3977 hsa-miR-466 hsa-miR-651-3p hsa-miR-5572 hsa-miR-3927-3p hsa-miR-4635 hsa-miR-132-3p hsa-miR-7-1-3p hsa-miR-146a-5p hsa-miR-3612 hsa-miR-600 hsa-miR-1305 hsa-miR-16-5p
hsa-miR-5697 hsa-miR-519c-3p hsa-miR-562 hsa-miR-372-3p hsa-miR-142-5p hsa-miR-892c-5p hsa-miR-374a-3p hsa-miR-3686 hsa-miR-15a-5p hsa-miR-374b-5p hsa-miR-222-5p hsa-miR-92a-3p hsa-miR-16-1-3p hsa-miR-302d-3p hsa-miR-302a-5p hsa-miR-103a-3p hsa-miR-4311 hsa-miR-708-3p hsa-miR-2110 hsa-miR-520b-3p hsa-miR-195-3p hsa-miR-548p hsa-miR-26b-3p hsa-miR-124-3p hsa-miR-4729
hsa-miR-3671 hsa-miR-1276 hsa-miR-5692b hsa-miR-4763-3p hsa-miR-192-5p hsa-miR-582-5p hsa-miR-4643 hsa-miR-1343-5p hsa-miR-4659a-3p hsa-miR-5695 hsa-miR-3665 hsa-miR-885-5p hsa-miR-607 hsa-miR-6733-5p hsa-miR-4720-3p hsa-miR-6825-5p hsa-miR-302a-3p hsa-miR-5589-3p hsa-miR-4668-5p hsa-miR-4659b-3p
